Set: central nervous system neuron axonogenesis
Species: Homo sapiens
Database: Harmonizome dataset GO Biological Process Annotations 2023
Description: Generation of a long process from a neuron whose cell body resides in the central nervous system. The process carries efferent (outgoing) action potentials from the cell body towards target cells. (Gene Ontology, GO_0021955)
Link: http://amigo.geneontology.org/amigo/term/GO_0021955
Set type: biological process
Association: gene-biological process associations from curated gene annotations
Measurement: association by literature curation

Genes (12):
B4GALT5, PTEN, HSP90AA1, ARHGAP35, HSP90AB1, PHOX2B, EPHB1, B4GALT6, KIFBP, MYCBP2, SPTBN4, CHRNB2
